Relations of Homo sapiens POC1B in MSigDB transcription factor motif sets, through Pathway Commons

POC1B has its expression controlled by CUX1; MAX; MAZ; MYC; PAX2; SPI1.